Gene set: mhcc97h
Species: Homo sapiens
Database: Harmonizome dataset GeneRIF Biological Term Annotations
Set type: biological term
Association: gene-biological term associations from literature-supported statements describing functions of genes
Measurement: association by literature curation

Genes (9):
AXL, STAT3, AGTR1, SOCS3, JAK2, CD82, RELA, FOXM1, PHB1
